SYAP1
Homo sapiens, miEAA, miRTarBase mature

microRNAs (79):
- hsa-miR-5002-5p
- hsa-miR-6499-3p
- hsa-miR-5193
- hsa-miR-455-3p
- hsa-miR-4677-5p
- hsa-miR-216a-5p
- hsa-miR-4772-3p
- hsa-miR-6086
- hsa-miR-4273
- hsa-miR-302b-5p
- hsa-miR-148a-5p
- hsa-miR-6864-3p
- hsa-miR-877-3p
- hsa-miR-7111-3p
- hsa-miR-1976
- hsa-miR-6747-3p
- hsa-miR-6727-3p
- hsa-miR-3672
- hsa-miR-665
- hsa-miR-6881-3p
- hsa-miR-6780a-3p
- hsa-miR-4685-3p
- hsa-miR-7156-5p
- hsa-miR-133a-3p
- hsa-miR-4726-3p
- hsa-miR-5187-3p
- hsa-miR-5584-3p
- hsa-miR-1250-3p
- hsa-miR-6764-5p
- hsa-miR-3135b
- hsa-miR-532-3p
- hsa-miR-8055
- hsa-miR-204-5p
- hsa-miR-1304-3p
- hsa-miR-6832-3p
- hsa-miR-6736-3p
- hsa-miR-1285-5p
- hsa-miR-6739-3p
- hsa-miR-6844
- hsa-miR-4695-3p
- hsa-miR-129-5p
- hsa-miR-2116-3p
- hsa-miR-504-3p
- hsa-miR-153-5p
- hsa-miR-22-5p
- hsa-miR-25-5p
- hsa-miR-4313
- hsa-miR-377-5p
- hsa-miR-133b
- hsa-miR-498-5p
- hsa-miR-4537
- hsa-miR-6516-5p
- hsa-miR-6791-3p
- hsa-miR-4287
- hsa-miR-1915-3p
- hsa-miR-4713-5p
- hsa-miR-5587-5p
- hsa-miR-5571-5p
- hsa-miR-4722-3p
- hsa-miR-510-3p
- hsa-miR-122-5p
- hsa-miR-302d-5p
- hsa-miR-6890-3p
- hsa-miR-873-3p
- hsa-miR-9-5p
- hsa-miR-6840-3p
- hsa-miR-2116-5p
- hsa-miR-4430
- hsa-miR-658
- hsa-miR-6787-3p
- hsa-miR-4279
- hsa-miR-6829-3p
- hsa-miR-3652
- hsa-miR-211-5p
- hsa-miR-150-5p
- hsa-miR-5698
- hsa-miR-4499
- hsa-miR-6887-3p
- hsa-miR-4695-5p
